Organism: Homo sapiens
Source: miEAA, miRPathDB GO Biological process mature

microRNAs (1):
hsa-miR-21-5p

microRNA set: positive regulation of isotype switching to IgA isotypes
